nuclear protein quality control by the ubiquitin-proteasome system
Canis lupus familiaris, Gene Ontology annotations

A protein quality control pathway that results in the breakdown of misfolded, damaged or unassembled proteins via a mechanism in which the proteins are ubiquitinated, and then targeted to nuclear proteasomes for degradation.

Identifier: GO:0071630
Synonyms: nucleus-associated proteasomal ubiquitin-dependent protein breakdown; nucleus-associated proteasomal ubiquitin-dependent protein catabolism; nucleus-associated proteasomal ubiquitin-dependent protein degradation; ubiquitin-dependent catabolism of misfolded proteins by nucleus-associated proteasome
Parent terms: is a protein quality control for misfolded or incompletely synthesized proteins; is a proteasome-mediated ubiquitin-dependent protein catabolic process; part of cellular response to misfolded protein
Aspect: biological process
Evidence codes: IBA biological aspect of ancestor; IEA electronic annotation

Genes annotated directly (2):
- KLHL15 (kelch like family member 15): involved in, IBA; IEA
- UBR5 (ubiquitin protein ligase E3 component n-recognin 5): involved in, IEA
